Set: 15896717-Table8
Species: Homo sapiens
Database: Harmonizome dataset GeneSigDB Published Gene Signatures
Study: PMID:15896717
Link: http://genesigdb.org/genesigdb/signaturedetail.jsp?signatureId=15896717-Table8
Set type: PubMedID
Association: gene-PubMedID associations by PubMedID of publication reporting gene signature
Measurement: association by data aggregation

Genes (12):
AURKA, BCL2, BCL2L1, BIRC3, BNIP3, CDKN2A, CFLAR, FASTKD4, MALT1, NCAPH, PARP1, RECQL
